AApoAII amyloidosis
Homo sapiens, Orphanet rare diseases and associated genes

A rare hereditary amyloidosis with primary renal involvement characterized by variable onset of renal insufficiency with edema, hypertension, proteinuria, and azotemia, eventually leading to end-stage renal disease. Amyloid cardiomyopathy and histopathological evidence of amyloid deposition in other organs, such as the spleen, liver, adrenal glands, and pancreas, among others, have also been described.

Identifier: ORPHA:238269
Parent terms: is a Hereditary amyloidosis with primary renal involvement

Associated genes (1):
- APOA2 (apolipoprotein A2): disease-causing germline mutation(s), PMID:11401442
